# FLI1 (Fli-1 proto-oncogene, ETS transcription factor) (part 1 of 10)

Organism: Homo sapiens
Source: GTRD 20.06
Method: at least one ChIP-seq meta-cluster of the factor in the promoter, -1000 to +100 bp from the transcription start site

Bound genes (29633):
KIR3DX1 RNU2-25P POLA1 ENSG00000240489 ENSG00000260714 PTOV1 AL354811.1 ABI1 ENSG00000235672 CLIP2 FOSL2-AS1 LCN12 CDR2-DT ENSG00000260851 THUMPD1 ENSG00000249028 GLI1 LAMP5 EML2-AS1 MEX3A ROBO4 CDYL-AS1 ERC1 SLC10A4 RPL21P117
MORC1 DMAC2L LINC01392 LRP11 AF279873.3 ENSG00000223741 UXT AP001476.2 MIR6804 ENSG00000145979 AC138028.3 SGSM2 CAMK2B AP003096.1 ENSG00000235361 IAH1 IGHD6-19 GPAM ENSG00000280987 ENSG00000266190 AC109347.2 LCE3D CAAP1 PCP4L1 LOC124900311
AC091027.1 PIGZ ADAM19 MYSM1 ENSG00000261395 ENSG00000267022 SREK1IP1 CYP3A43 CUEDC1 ENSG00000254247 AC022167.2 CYB5R4 FRAS1 CRYBB2P1 CCDC112 ENSG00000279617 KLHL6 C18orf54 YWHAH ENSG00000215734 ENSG00000253180 ATP2A3 ENSG00000268889 MAIP1 PPP2R2D
GNG13 ANKRD16 HYOU1-AS1 C11orf98 RNA5SP442 HEMGN RNU6-316P HAGLR ENSG00000241305 KDM5A AC008735.2 CENPH BAK1 CA14 CX3CR1 VWA3B PSTK CYTH2 ENSG00000229338 MIR548X2 SNORD33 RABAC1 ARL5C ZNF66 LINC01206
POU6F1 GSTM2 CXCR1 TMPRSS12 PAK2 WDR54 NOP56 LOC105376314 ENSG00000255170 ENSG00000250711 CERKL Z97653.1 SRCAP-AS1 CD101-AS1 ENSG00000262322 ENSG00000256346 ENSG00000258982 STYX LOC105378333 LRRTM1 SDHD TMEM170A GAS6-DT SNX25 NR4A2
C19orf53 ETV3 SLC7A10 GON7 GCKR KDELR1 UBE2N ENSG00000259707 AL592464.1 AC084036.1 FGD5P1 IGF2BP2-AS1 ENSG00000279462 ENSG00000214973 DYSF ITGB1BP2 SGO1 LINC02800 LRPAP1 TSC2 ENSG00000280331 LOC124900256 KNL1 EPAS1 SPEF1
ENSG00000279093 ENSG00000235957 WARS2-AS1 ENSG00000232118 MIR3907 DPEP3 WWTR1-AS1 FAM86C2P MYEF2 MAPRE1 ITCH MIR3138 TKFC MAP3K2-DT KSR1 TTLL4 TRAV31 GID4 AL133372.2 AC129915.3 ZBTB5 UCHL3 LOC100129847 ENSG00000226240 LINC02965
SEC11C CENPU SESN2 ATP2A2 ATP2A1 AC005618.1 MCRS1 AC022447.2 GRB10 DDOST B4GALT5 VPS11 SLC25A26 LINC00910 AL157904.1 AC011511.3 PSMA8 NTM-AS2 RLN3 AFF2 CHIT1 ENSG00000266950 ENSG00000261333 MIRLET7I ZFP91P1
EVI5L AIRIM RPL31P16 SCARNA21 ANKRD37 AC025754.1 RANBP2 SENCR ENSG00000257379 ENSG00000255968 ENSG00000270427 TLX1 SRRD SNHG32 ENSG00000224505 SBNO2 CLVS2 ENSG00000280571 MAPK6-DT ENSG00000235763 RACK1P2 UNC45B HOXA10 U2SURP-AS1 PAX8
ENSG00000226577 MIR5194 APELA ENSG00000260174 LSP1 ENSG00000254791 RN7SKP210 GPR151 ZNF300 DIPK1A ENSG00000279631 TBX21 RNF157-AS1 ENSG00000259755 GAPT ENSG00000251368 CNTNAP1 CPZ RIC3 OGFR-AS1 ARMC12 EXOC1 AC012531.1 TYRO3 ENSG00000249485
LIN37 TOMM7 MIR4795 RNA5SP60 SAMD12 ENSG00000257921 PANO1 TCEA1 ST13 LOC124904802 RNU6-31P MIR4422HG ADO KCNIP4 ABRAXAS1 HOXA3 ENSG00000233155 BECN2 AP1AR TMEM69 WSB1 CSTPP1 TRMT1P1 ENSG00000254244 MIR548H4
UBXN2B ENSG00000278200 KREMEN1 IGHV1-2 NEUROG1 ARHGEF11 CD163 ENSG00000227009 GPSM1 ENSG00000250448 TMEM169 ENSG00000279905 HYI-AS1 ENSG00000237931 LOC100419058 LDHAL6B PRR25 C8orf74 MIR6877 AC087388.1 ENSG00000182057 AC064836.3 KIF5B AC087292.1 AC021534.1
CCT6P1 DVL2 MIR5584 MTLN INTS6P1 ZNF566 ENSG00000274356 ENSG00000268595 TOM1L2 WDR81 AMY2A PCDHAC1 AL078599.2 KRT18P25 ENSG00000236456 LUZP1 CAMKV RN7SL145P HMCES DDX18 DNPEP EYS AL445288.1 STATH WNT5B
CAPN2 AC138207.4 OR7E94P AP000781.1 BNC2-AS1 TCOF1 LINC02241 FLJ38576 ENSG00000156273 SUV39H1 COG1 RN7SKP123 DENND2D RHOXF1P1 CPNE1 PDXDC2P-NPIPB14P TXK AC092807.1 ENSG00000267140 MED10 TMEM63A ZNF267 ADGRE1 ENSG00000258675 LAMA2
AP000692.2 CHI3L2 ENSG00000229140 TRPC6 SRRM4 HYKK RUVBL1 CFAP20DC-AS1 MIR183 AC002091.1 DYNC1LI2 EPHB1 RP9P VEZF1 MARS2 NORAD BLACAT1 ENSG00000260992 DENND5B-AS1 ENSG00000279532 HSPBAP1 CEBPE SLC38A6 ENSG00000215326 ASIC3
DPEP2 SBDSP1 FAXDC2 ENSG00000140650 MIOX ZNF512B LIMK2 PCTP KYNU URM1 DTNBP1 BHMT ENSG00000263453 OR11G1P RPL32P27 ENSG00000266905 CCDC85B ENSG00000206854 KIF4B LINC02870 AJ239328.1 STX16-NPEPL1 MESTIT1 TMED4 AC108868.2
CCNB2 MIR924 RAB11B AC004080.1 LOC105371735 MIR3140 ENSG00000229228 ZFC3H1 ZNF416 ATP6V1G1P5 PRAM1 SCARNA13 CCR6 AC068898.2 AC079171.1 CTSZ AC087164.1 AL359397.1 OSBPL1A AL021707.5 RNU6-639P RPL17P4 SON SLC2A3 CA13
ENSG00000232794 ANKRD20A11P RAB5A ENSG00000244086 MCEE DSCAM-IT1 SLC7A11 ZNF446 ENSG00000270680 CYMP SLC39A11 RNU6-89P ENSG00000236107 ENSG00000233236 ARSK TNFSF12 HEY1 ENSG00000283176 TMEM59L SLC8A1 FGFBP2 AKAP19 MTCO3P41 CBR3 MAN2B1
SYSRN CRIPT SANBR PCMTD2 SMG1P5 ACBD7 RPLP1 KAT6A RNU4ATAC11P SLC35G1 ENSG00000259080 ENSG00000258711 ENSG00000206549 SCN7A TNFRSF8 CFL1 ZNF702P CACNA1A TGIF1 LRRTM4-AS1 KBTBD4 TRIM36 SRMS KRT17P3 RSPO2
LOC124905258 ACOT9 ENSG00000253810 LOC101928881 PRPF4 ENSG00000186301 CDH13-AS2 ENSG00000229256 CCDC39-AS1 ENSG00000273537 CEP63 ENSG00000225126 ENSG00000246560 RPL34-DT RUNDC3B LOC729532 LOC101926956 FBLN1 FECH SYCP2 PRRG4 CYTH1 AC011753.2 LOC101929408 CD7
MCF2 PAK4 ENSG00000279235 SLC27A5 SUSD3 IL9R MIR4710 ENSG00000252211 GPR158 C1orf122 AC002069.2 ROM1 RPUSD1 ENSG00000247381 GALNT15 ALOX15 LOC101927608 LOC105377198 AC120498.2 THNSL1 WDCP CTDP1 UBA6-DT TMEM183AP1 AC004832.4
TACSTD2 MC3R ENSG00000280916 FBXW2 SRGAP1 RNU6-107P CHRM3 LINC00243 LOC101927414 ENSG00000204685 Telomerase-vert GTPBP2 LINC01111 RNU1-136P RAB27A RNU7-27P MIR4743 H1-4 BX284656.1 ENSG00000231991 SASS6 PTRH1 HLA-H SRSF3 FAM171A2
REPS2 STK4 POLR2E HSD11B1-AS1 ENSG00000220725 ENSG00000253917 ENSG00000225216 CORO7-PAM16 ENSG00000266978 AC145285.3 ENSG00000221891 CLCN3 DZIP3 AGBL5 RNU6-1299P MT3 TMEM78 SMIM5 AC100793.2 ENSG00000184423 OR2B11 AC136475.4 GTF3C2-AS2 RAB3IP LOC102723324
ANKRD34C-AS1 USP6 AC010761.5 PRORSD1P SPACA9 RN7SL736P ENSG00000105793 U2AF1L4 ENSG00000267228 SMYD4 RPL21P52 ZNF396 ENSG00000225797 AL161938.1 TCF25 RAPGEF4-AS1 IZUMO1 RNA5SP85 JARID2-AS1 ENSG00000280453 AL359771.1 TLR6 ZSCAN29 BAALC STYXL1
ENSG00000251535 CEP72 LINC02098 IGLV3-7 VHL LCP2 THAP11 MIR3197 POFUT1 ENSG00000274310 RN7SL835P AP001437.1 RBPJL ENSG00000260371 LMNB1-DT U2AF1 LINC01777 ALG3P1 AP006621.4 EPC1 ENSG00000280530 ANKRD42 TRAJ52 ENSG00000255267 SAMD4B
RNU4-89P ENSG00000268434 PELI3 ENSG00000232605 MIR6832 MCFD2-AS1 PSG2 AIRE KLHL12 MTCH2 APOL4 ENSG00000268400 LMF1-AS1 RPP38 SLC44A3-AS1 SELENOP ERVFRD-1 IFT80 SRP9 CNOT12 PRXL2B CHPF2 DAZAP2 MBD1 PRSS2
SNRNP200 ENSG00000273961 AL390816.1 MT-ATP8 SNORD26 CD177 PPP1R13B-DT AL135910.1 AC107884.2 IFNAR2-IL10RB ENSG00000254855 ENSG00000233327 IRF4 CHCHD6 SH3TC2 PDCD6IP GNG12-AS1 CHD4 TARS2 ATP6V1B2 ALDH1A2 SNORA3A ENSG00000260479 RNU2-33P THTPA
ENSG00000251011 FAHD2B SCX LINC01762 ENSG00000270929 ENSG00000227671 AC008735.1 CNGA1 CRYL1 AL356441.1 LOC122394732 CORO2B ACP2 ENSG00000277602 HERC5 MKLN1 HEATR6 FAM163A SOX17 B4GALT6 BLOC1S4 ZBTB40 PLPP4 ENO1-AS1 AP001189.5
STX1B GDF6 BCL2L14 AC003988.1 EEIG1 MT-TN ENSG00000275161 CDC123 YRDC POLL AP1M2 ENSG00000242242 PLCB2 RN7SL429P ENSG00000277598 S100A16 IFNGR1 MIR326 RNU6-810P ENSG00000266824 CNTROB ENSG00000283269 CEACAM19 THAP9-AS1 AC126175.2
JAKMIP3 TAS2R4 ENSG00000239500 FOXO1B PDZD4 KRT8P22 CATIP-AS1 MIR4632 WDR31 RPS6KA2 PRKRIP1 AC048383.1 KLC4 PGLS-DT AP006547.1 TMF1 HP1BP3 NUDT8 MTCO3P47 SYTL3 SELENOT ENSG00000231933 RAE1 ENSG00000282852 OR10G7
APLF AC022784.6 LOC107984010 GBP1P1 DDX50 MRPL15 ARMC7 OXSR1 SNCG SYCN RPL41 ALKBH5 OR8Q1P PCBP3 ENSG00000249112 PGAM5 ENSG00000233255 NAIF1 LOC100129422 AC009407.1 HECTD4 OR10AD1 ENSG00000283635 ENSG00000253379 S100PBP
ENSG00000268133 KLRG1 NBPF26 MTUS1-DT SSTR5 ENSG00000176882 CNP DUOX1 ZNF687 LOC124900217 LBH ENSG00000276690 FMO4 ZFYVE21 CSE1L-DT CENPS LINC01668 ZNF616 ENSG00000244159 SMIM14-DT MEMO1 MRS2 ENSG00000234142 CHCHD10 TMEM52
ABHD4 MBTPS1 SLC39A8 TUBA4B NANS RN7SL473P RN7SL203P ZRANB2-DT ENSG00000271380 PRKAG3 STT3A-AS1 ATXN3 ENSG00000278077 AC079336.1 RGP1 SNORA71A AL138966.2 LOC105377730 ENSG00000261439 MAD2L2 ZNF106 EEF1E1 TMEM39B CCNT1 AC079766.1
C19orf25 RNU6-304P DNAJC24 ZNF136 ENSG00000234509 AKR7A2 PDYN-AS1 LNCEGFL7OS TSPAN6 PTPRG-AS1 SNED1 CLDN7 HAPLN4 ENSG00000233433 UBE2G2 FEZF2 LOC105372435 IRAG1 SF3B3 SNORD1C ANAPC2 PPM1H RNF113B TSHZ3 TMEM117
DRC11L ENSG00000233483 ENSG00000205579 TXNL4A AC007193.2 ENSG00000259675 RNA5SP481 SYCP2L PACSIN1 TMEM52B USP50 ENSG00000271631 CYTH3 AF213884.3 ENSG00000259603 EAPP WDR4 GNAL TTL HSPB9 LINC02139 ENSG00000223455 RAC3 CTDNEP1 PIDD1
RPL34P5 ARFRP1 ENSG00000249266 RPL7AP8 SZT2 TMIGD2 RNF130 ENSG00000213036 SNHG29 SNORC ENSG00000235813 PLEKHG4B ENSG00000272869 MIR155HG ENSG00000276470 MAJIN POLR2J3-UPK3BL2 SLC38A11 LOC124904151 CPAMD8P1 AL355075.3 CDS1 MTDHP3 AP001360.1 GAPLINC
ENSG00000218809 TRDJ3 ENSG00000225234 PRKAR1A LINC01985 RNU1-32P KAT7 PTGER4 ENSG00000270764 RBM15-AS1 TRAP1 LPAR3 EIF2S3B NCAPH FBXW8 DOCK11 DOCK8 PSPN ENSG00000254779 STAC LINC01104 ENSG00000261496 AC007405.2 AP1G2 DYNLT4
ENSG00000183514 HEATR5B WDR55 PYCARD TNPO1 CD44 RPS16 GRB14 CFAP144 AC025580.3 SEZ6 RNU7-13P RRM1 LOC105376892 NPW HSD17B2 MIR3159 ENSG00000257820 AC113391.1 PSMA3-AS1 APBB2 ENSG00000278592 AL121672.3 RPS3AP28 LOXL3
PICART1 GRK4 MIR4492 MIR133A1HG ENSG00000282527 KIAA0319 KRTAP10-4 MIR3613 DESI1 RN7SL575P LINC03051 ENSG00000258071 FBXO31 CKS1B RNA5SP19 SFR1 IGSF21 C3orf52 LOC100652758 ENSG00000257681 SAC3D1 UBE2V1 RPSAP70 GGT7 AL645608.7
ENSG00000255085 SIM1 RNA5SP126 LINC02008 FBXW4P1 LOC100129616 AC103996.2 ENSG00000266302 COX8CP1 PRKCG ZNF785 AC127459.1 LOC101929718 ENSG00000239911 FLYWCH2 AC089987.2 IGHV7-81 AL096869.3 MOCOS CAPN10-DT SMARCD2 COX6B2 CEP78 C5orf15 MIR3680-1
TMEM14EP SNORD62B RDM1 AC055811.3 CCER2 NFE2L3 ENSG00000232600 AC080038.2 NT5C3AP1 RFTN2 BLOC1S5 ENSG00000227416 CHST10 ARFIP2 UCK2 CILP2 ENSG00000224727 ENSG00000276528 GLRX2 SNAPC2 SECISBP2L PSIP1 EVX1 ENSG00000253677 CARHSP1-DT
ENOX2 ENSG00000259496 AL162464.1 ENSG00000250231 GALNT4 IKBKB-DT MIR93 ENSG00000280426 ENSG00000234336 SULT1C2 TRBV30 ZNF892 SMG6 SNU13 ENSG00000262302 RP2 MMP2 MYL6B-AS1 ENSG00000227398 MIR4669 CCDC194 CLSTN1 AL390866.1 RAD18 KRTCAP3
ENSG00000279410 MIR6815 ENSG00000278041 METTL27 MIR657 SEC31A LINC00173 ENSG00000253665 MIR8052 RRM2B B3GNT8 VIPR1 ENSG00000242062 AC027796.1 ENSG00000256167 ENSG00000265262 SMNDC1 ATXN1L AF181450.1 HTR6 FLRT1 HDHD3 LINC01013 SLC41A1 BLTP3B
SYP-AS1 AC106820.4 G6PC2 FN3KRP POLR3G BORCS7 PTPRD MSRB1 ADAMTS12 KCNMA1 RNU6-742P AC018450.1 CDH12 TWNK MMP8 AC093424.1 LGALS13 MIR4423 SLC15A4 WIPF1 ACER1 NTRK1 ACVR1C ENSG00000231770 C19orf81
STXBP4 AL139099.1 KRTAP4-2 DNAAF5 RPS15AP23 LPAR1 KDM1A KCNK12 BMP4 LEFTY2 AP006295.1 AC002128.1 DR1 KCNJ11 EGOT OR6C69P AC008115.1 SYNJ2BP-COX16 ST8SIA1 ENSG00000236567 ENSG00000228721 PKD1P6 ENSG00000274547 CSNK1G1 EIF2AK1P1
GPHRA DUSP22 SEMA4D SEPTIN12 GPR183 KLK8 NECAP2 KRI1 SEPHS1 ENSG00000264845 ZMAT2 LINC00560 MIR126 PPM1J MIR200A NUP54 ATP6AP2 MIR3193 TCTN1 OTUD1 SSC5D ENSG00000248903 ENSG00000229455 TMEM183AP5 CHD3
LOC124900449 TRIP10 KDR TNFRSF10A-DT NRGN B4GALT1-AS1 OGN ENSG00000279161 SMAD9 BAP1 GLT8D1 NOMO2 LOC105376034 LOC124904048 ENSG00000213117 ENSG00000267990 PLS3 SMR3B CENPN DEFB1 SEMA6A-AS1 UNC5C ATP5MF-PTCD1 TNR ENSG00000253395
TRAPPC9 IL10RB ENSG00000228076 SDC4 RPS2P23 AVPR1A HS2ST1 CCDC6 PDHA2 ENSG00000264630 RN7SL498P RPL10 SLC6A17 DCDC2B KAT2A SOX1 MED20 AC026950.2 AKAP7 PLK1 ENSG00000233352 ENSG00000266120 ENSG00000259630 LINC01902 DEFA3
RSBN1 ZNF793-AS1 PCDH7 SLC14A2 ENSG00000236617 BCL2L10 ENSG00000259228 ENSG00000215023 APOBEC3F CES3 RSRP1 AGK-DT ENSG00000228477 ENSG00000258881 AL669970.2 RNA5SP209 TBC1D32 PRPSAP1 ENSG00000240122 EMX2 HOXA10-HOXA9 LOXL2-AS1 SLC16A7 AC130456.1 CYP7B1
ENSG00000232406 CCDC110 ENSG00000258311 TLNRD1 OR4C11 ALKBH6 BUD23 GPATCH4 Z83851.1 EFCAB5 MT-TF BHLHA9 ISCA1 DECR2 AC126768.2 GPR173 PRNT AL138885.2 NEIL1 ENSG00000224604 TROAP PRSS57 OTX2 AL360169.1 DPY19L3
RPL23AP7 ENSG00000254223 SNORD116-15 EMBP1 TIMM9 AC099524.1 PRR7 ENSG00000218502 RO60 BMX ACAT2 AL512444.1 UPK1A GPR21 IL23A ENSG00000267500 MLPH ENSG00000259288 NUSAP1 SCPEP1 ENSG00000277553 AC021736.1 RN7SK AAMDC MTCYBP28
CYP4F2 TMEM26 RNU6-929P TTLL2 BRAF HOGA1 MIR3153 SFT2D2 PPP4R1 AIFM3 PCOLCE2 MIR4434 NKX2-1 MIR193A RNVU1-4 ADAMTSL2 ZMYND8 DDX55P1 FBXO2 MRPS30 AL354950.1 HEPH MIR181A2HG SEPTIN9-DT BX640514.1
LINC00972 ATP5PD HTR3A EIF2B5 CNNM4 AL352977.2 PLIN4 AC122136.1 TTC31 ENSG00000249096 LIAS DUSP10 ATP13A3 VPS25 ENSG00000242073 MIR5002 AC004494.1 UBE3D PROM1 LINC00559 DARS2 ENSG00000253225 GARIN5A ENSG00000225807 ENSG00000231424
MIR5188 CPA4 RPL5P32 COPB2 TAMM41 CHP1 RNU6-135P NFATC2IP ENSG00000218350 PRLR SETD1B ENSG00000224963 AL138831.1 AC079834.2 MRPS31 CACTIN-AS1 KLF7 HOXA11-AS JTB RHBDD2 TSEN34 KPNA1 ENSG00000231293 SEC24A MARCHF5
RNU6-821P GLOD5 CFD LINC00667 TRBV20-1 IMPACT RAMP2-AS1 ENSG00000258569 HOXB2 ENSG00000251184 ENSG00000276140 PRDM14 BUD13 ENSG00000258010 PSMA4 LINC01482 WDR93 ENSG00000234402 ENSG00000217566 NCMAP ENSG00000256844 BRINP1 GNS SAP30-DT AC091132.2
IARS2P1 DMTN ENSG00000271340 AL034376.2 MSX1 AP2A1 TRMT10A CBFB RNU6-487P PFKL XPC RPS4XP12 PCMT1 LOC124906209 TRNAU1AP ENSG00000237669 IGHV3-32 OPTN HCG15 RNU4-1 ZNF626 ENSG00000279877 ALPL FIBP POLI
AL162497.1 PRKAR1B-AS2 C21orf58 ENSG00000267319 B3GALNT2 ENSG00000260742 MIB2 ENSG00000172186 PWWP2B JCAD ENSG00000230530 MIR4462 MALT1-AS1 AC068790.9 EOLA2-DT CCDC38 HS6ST3 PM20D2 IL31RA AGO4 DCBLD2 AC105924.1 ZNF578 E2F4 AL357078.1
USP2-AS1 IGFBP5 CYP39A1 SIDT1 BNC2 ZNF559 ENSG00000255921 ENSG00000232824 ANLN CUBN AP000721.2 ENSG00000251111 RNVU1-2A PSMC1P5 CYB5R1 ARFGEF1-DT KCNJ10 CPEB1-AS1 ENSG00000279809 ENSG00000226186 SALL4P1 ZNF558 H2BC3 VAT1L ALS2CL
AC018553.2 TTC14 PLA2G2C ZFAND2AP1 AP002770.1 L2HGDH SOCS5 ANKRD11-AS2 PHYHIP LOC105373888 LINC01271 SNORD110 GPM6A TRPC4 DNASE1L2 RBM17 HTR1E LOC124900329 C12orf76 MEG3 TMEM120B PCK1 KBTBD11-AS1 AL008638.5 WASHC2FP
EDEM1 RAB7A PHF7 ENSG00000214788 RAPGEF1 EIF4A1 ZNF790 FXYD7 FGF6 LINC00539 GPS1 TPD52L1 RNU6-501P ENSG00000243495 CST6 ENSG00000229097 AL162171.1 SLC8B1 SOX12 EFHC2 ENSG00000279748 RAB3IL1 AC022098.4 ENSG00000253817 ENSG00000255136
EML5 NSMCE1-DT AL359711.2 AL357033.3 CAV1 TOX4 RNU6-470P AC009107.1 ENSG00000271177 ENSG00000217786 FCER1G CARF KIFBP PLEKHD1 NAXEP1 ENSG00000227453 AL445309.1 ENSG00000259474 LOC105375233 DSE AC099508.1 CPAP CSTF1 ILRUN-AS1 ENSG00000273724
RPL23P2 LGALS2 ENSG00000216775 CD226 STKLD1 AXIN2 CYP4F22 ENSG00000267048 PROSER3 NDUFB9 RFX7 RPLP1P13 AC008429.3 TMEM35B TMEM123-DT FAM184B DDA1 RPSAP52 EIF2D EME2 CSPG4 MPPE1 TXLNA AC008708.1 RPS3AP12
ENSG00000279363 TRAF1 C11orf21 ENSG00000239207 ZC3H7A TMEM175 ENSG00000227537 KMT2C RHPN1-AS1 LOC100420385 ADM5 BCRP3 SPAG16 RBBP6 TSSK5P LILRA6 AKR1D1 CA4 RASIP1 ATP5PB ENSG00000230555 NDUFAF8 RNU7-120P ENSG00000216624 HCP5
UBE2C ARB2A DIS3L-AS1 HNRNPCP8 RBMS3 ENSG00000274317 DDIAS AC127522.1 ENSG00000250698 ENSG00000267436 LPAR2 POLR2LP1 CXXC4-AS1 AC026585.1 SLC43A2 C2orf68 SKOR1 AC087276.2 CLEC20A CDK8 ST6GALNAC6-1 CTBP1-AS LARP4 ACAP2 SUZ12
TOB2 QRSL1P2 DCLK2 ENSG00000271013 ZKSCAN7 IBTK SAP30L DAG1 ENSG00000280429 ZMYM5 BAZ1A NOL4 PBK MTHFSD POLK LOC100131425 PPFIA4 MIR4466 HNRNPAB SNX29P2 RNU7-1 TLN1 RSPH3 LGALS8 MIR3667HG
MIR149 SP2 ENSG00000255710 ENSG00000277502 TRAM1L1 ENSG00000226810 DNAJC4 ENSG00000255864 PCDHGA2 PRCD RAB40AL GDF11 APOLD1 WDPCP CDH17 APOL3 AKAP8L LINC01905 TFCP2L1 PEX12 AQP4 LINC03009 SP140L NUDT19 ENSG00000283263
ENSG00000226440 AP001029.1 ADGRV1 VPS51P1 EHMT2 MTUS1 MIR4692 ENSG00000213128 ENSG00000251614 AJ003147.1 RNU7-133P MIR647 YTHDF1 AL590787.1 CLIC5 MROH5 TMEM140 LINC01087 TXNRD2 RN7SL452P IGLC4 HDAC7 RHBG GDI1 KISS1R
TNN OTULIN JPH4 OBI1-AS1 WDR62 ENSG00000226944 ENSG00000225386 LOC158434 ENSG00000279397 SLC22A10 NAB2 IGFBP7-AS1 PAWR ENSG00000240050 SNORA17B ENSG00000257545 ARHGAP19 BICD2 SPI1 U2AF2 AL022313.4 FGD4 EXOC6 SPCS1 DNAH8
HRH1 ZNF532 TUBB SNAPC4 ENSG00000253875 ENSG00000236017 RN7SL184P ENSG00000271129 ENSG00000253720 ENSG00000260724 IFNA8 ENSG00000244573 ZNF22 CYB561D1 DNAJB12 ENSG00000232606 CST9LP2 APOL1 POLG2 IL18RAP HERC2P2 CEP95 SYNE2 ENSG00000268083 CHD5
LRRK1 COL17A1 GABRB2 H3P13 ENSG00000250061 DCP2 MSANTD3 ENSG00000178130 PRPS1L1 MDH2 RN7SL263P GJA1 ENSG00000280321 RN7SL607P COL25A1 TRBJ2-6 ENSG00000271250 LINC03034 TRIM29 MRPS16 LINC00954 TPP2 MTMR12 DLG4 PROCA1
MARK4 MIR4696 ENSG00000224341 AC135048.3 PEX19 ENSG00000251003 TICAM1 ENSG00000279879 CRPPA-AS1 UMODL1 ENSG00000228737 MPZL3 AC068768.1 ENSG00000260233 HYMAI MIR640 C8orf58 CCNB3 ACY3 LINC02361 ZNHIT3 KIF23 AC137630.2 ENSG00000271949 UBE2S
LINC00941 CPA2 ENSG00000254610 ARAP2 OXR1 ENSG00000271707 ZNF808 SLC38A9 AC027031.2 ARFGAP3 TRAJ25 PLCL2 SLC12A6 ATP4A SEC14L2 TRBV8-1 AC009511.2 LINC02172 LMBRD1 KPNB1-DT EGR2 ENSG00000235497 TUBA1A FERMT2 SLC25A13
MATK LOC107985792 ZNF256 SIRAL1 VRK1 AL022328.1 FAM86KP NHS AP003119.1 ATG7 FGF9 TMT1B TMCC1-DT DYNLL2-DT ASB9 AC099811.4 LINC01093 ENSG00000271370 RN7SL120P NLGN3 TRBV11-1 NCKAP1 AC105020.5 TRBV25-1 RPL17-C18orf32
WDFY3-AS2 PPP1R26P1 SLC9A2 RNU2-17P SNORA18 RGPD8 PARS2 COMMD3 ZNF793 NANOS2 AC245088.2 DDX54 COX5B ENSG00000256803 AL445123.1 GRAMD2A AL445685.1 SGCZ LOC100507384 POR CYC1 ENSG00000224334 ADH5P3 RAD23B INIP
TGFBR1 ROBO3 ENSG00000217805 ANGPT2 AC022537.1 SERPINE2 LOC110467521 CARHSP1 NCR3 P3H3 HARBI1 IVL NR0B1 MTND1P24 STK24 SYT17 TMEM86A LMX1B-DT TCN1 LINC01029 PTBP2 ENSG00000250564 ENSG00000182347 SEMA6A-AS2 LINC01816
SMCR8 AMER1 ZFAT ZNF816-ZNF321P WDR48 MIR1245B PLA2G7 WDFY2 AQP11 BTBD16 AADAC MRPL41 CHD7 COP1 AP001062.2 ENSG00000250519 MT1X ETNK2 AC010425.1 AL137071.1 KRT18P24 VWA5B2 IKBKG LINC03050 PANX2
MIR5091 ENSG00000226074 ACVR1B AC124067.2 RPL7P37 MIR1470 CDH22 LOC112268136 RASSF10 SLC9C2 MYB MGMT ENSG00000270745 TMEM186 LARP1BP2 BZW1 DCAF5 HIBCH APOD NUDT19P5 LINC00885 BMS1P4 ENSG00000280717 KIF21B Z99916.1
ABHD14B CHAD PIK3R5 AC027807.2 ANKRD33BP1 TCL1A ADPGK TRAV5 SLC39A4 RN7SL304P CDC42SE1 PIKFYVE RAB44 RPL7AP4 ENSG00000267282 RAB33B-AS1 SHFL HNRNPLL UCP1 ENSG00000243300 DUSP15 SMUG1 NBPF12 HIP1R ENSG00000256083
TMEM250 MTHFD2L ENSG00000225402 MTPN MMADHC RPS10P11 RNU6-1110P HSPA9 MIR4734 ELOA-AS1 DENND11 GOLPH3L PHETA1 OSBPL6 LOC124902062 LINC01547 ENSG00000267475 AC015849.2 MTND1P6 NBDY TMX3 ASH1L NR3C1P1 ENSG00000268361 HVCN1
SYPL2 AMZ1 AC131238.1 SEPTIN7P9 N4BP2L1 SCRT2 ENSG00000279977 AC016556.1 LDC1P MCUR1 PBX4 PITPNM1 ENSG00000275294 ELAPOR2 HCFC1 CYP2E1 ENSG00000254367 RN7SL269P CEP57 SRGAP3 RN7SKP190 ERCC1 FGD1 SHF CYB5A
HNRNPUL2 POFUT2 NEXN-AS1 LOC124905119 TESK1 CRELD1 WDR44 MIR1224 RUSC1-AS1 TTLL5 AC073508.3 MIR4494 PEX1 SH2D6 SALRNA2 GBP3 TFB1M DUSP7 P2RY13 ENSG00000280357 TRAPPC13 SLAMF6 SUCLG1 HERC4 ENSG00000253603
PIK3R4 KY VPS26BP1 FAM86JP CTSD ENSG00000227508 AC125613.1 DPYSL5 FRMD4B AURKB ENSG00000255517 ENSG00000231802 U91324.1 FAM149B1 CALCOCO1 ENSG00000228848 SNIP1 IGHD1-20 TCAIM KANK4 PBX2 RAPGEF2 ARHGAP10 MIR4311 MOSPD1
ENSG00000251112 PATL1-DT PCDHA2 KIF24 AC106874.1 FAM86GP KIAA1671 ENSG00000233328 MSH4 ENSG00000258469 ACP5 ENSG00000229291 AC006213.5 CD320 ENSG00000216723 TRGV1 ENSG00000263873 ENSG00000203395 ENSG00000225806 ENSG00000255469 AC025283.2 AL354674.1 TRAJ31 ENSG00000233098 ENSG00000270591
DRD3 ENSG00000282836 RNU4-32P CIDEC AC011374.1 NIBAN2 AL162399.1 SRBD1 CLPX GTF3A TSPAN11 ZNF385D ENSG00000268997 AC104984.1 OST4 ZNF518A TMEM97P1 ATP6V0C LONP1 ENSG00000244560 AC004156.1 RBM19 WHRN LOC124902013 ENSG00000249669
AC124067.4 MIR346 ENSG00000237517 NUDT6 MRPS34 ENSG00000267059 ENSG00000236807 ENSG00000260900 DGUOK MRPS18B AC012615.4 AL008635.1 ZNF468 BMS1P1 ENSG00000281808 CYP2B6 GRAMD1A ENSG00000267299 SH2D4A ENSG00000203387 AL356414.1 ZNF321P RPL19P14 LOC101929566 CCDC170
CSKMT MIPOL1 SYT12 GALK1 KRT8P36 PPP1R35 OTULINL KCNJ12 AGAP2-AS1 NDC1 C2orf69P4 ENSG00000234925 P2RY4 MIR659 ZNF549 AC018552.3 ENSG00000270808 CERT1 HCRTR1 ENSG00000249406 RB1-DT KLK15 RN7SL45P LOC124900267 ENSG00000201628
LINC03022 AL110504.1 LINC02579 HIVEP2 GALNT7-DT H2AZ2-DT SHISAL2B BRD7 LINC00051 SOX2-OT GINM1 ENSG00000235910 EMD SLCO6A1 RPL22L1 CCN1 EEF1DP7 SRA1 ENSG00000229254 GADL1 LINC02875 PPP1R3G CCDC144NL AC135178.6 MIR3681HG
ATP5PF ENSG00000250848 ENSG00000237423 TAL1 ADAMTS16-DT GNAT2 ENSG00000216621 GPR180 ZNF358 NFATC4 AC078909.1 IMMT RING1 SLCO5A1 ENSG00000279154 PTOV1-AS1 NBPF11 TRIM68 AC090044.1 SMIM32 PHF12 ENSG00000233720 PUS10 HK3 AC063926.1
TMEM230 AC002128.2 EDC4 TMEM216 AL353708.3 ENSG00000266906 ENSG00000280435 GPR39 ENSG00000279957 AC008641.1 ENSG00000254120 OBSCN ENSG00000205534 ENSG00000240813 DNAJC12 COL4A2-AS1 EML1 CCS FAM241A ENSG00000271486 MAN1C1 TFIP11-DT ENSG00000168630 ENSG00000229107 ZFR
CREBBP RBFOX1 ENSG00000250106 RUNDC1 AC092118.2 B3GAT1-DT WTAP S100A13 FOXP4-AS1 SAG ENSG00000273299 ENSG00000229498 ENSG00000281938 SLC25A3P1 ENSG00000254215 RAB4A-AS1 ENSG00000183122 HSD17B3 RNA5SP530 TTPA ASB6 DSEL-AS1 ENSG00000262560 ENSG00000206120 DSG2-AS1
MAGI2 UBE2V1P7 ENSG00000258457 INPP5J ARMCX3 CST11 TMEM214 WSCD2 HEYL ENSG00000270856 HECW2-AS1 YWHAE RDH14 ENSG00000249786 SULF1 TTC9 LOC124904478 ENSG00000278819 FANCD2OS SLC1A6 SOS1 SNORD14C ENSG00000280412 HAPSTR1 RPS2P32
AP4E1 ZMYM4 CARD19 DOP1B LYPLA1 KDM6B PPP2R3A SIRPA UCK1 AC027601.4 ENSG00000279156 ENSG00000264300 ENSG00000272086 SLFN13 TRAF3IP3 ENSG00000258253 AP005432.2 HILPDA AL390816.2 CST4 CHRNA5 RPL26P2 AC083843.3 ENSG00000250646 FAAH2
AC003092.1 SLIRPP2 ENSG00000254433 NCAPG2 LOC100507250 GRM1 RNF114 TWIST2 C2CD4A AC026124.2 AIM2 LOC100419641 ARHGEF7 ENSG00000257345 LOC101929470 NDUFAF7 ENSG00000237251 TMEM68 CENPB LRFN1 ENSG00000258101 IDS SRSF8CP DGAT2-DT TMPO
ENSG00000277524 RN7SKP10 BABAM2-AS2 LINC02572 RINT1 SUMO3 RNU6-833P RPS3 LINC01824 ENSG00000249666 BICD1-AS1 ENSG00000185041 RNF44 DCXR-DT GALNTL6 BLOC1S3 ZNF804A SLIT2 NCF2 KLF4P1 AL512770.1 ENSG00000237234 AL080251.1 ENSG00000237140 AC022447.6
SLC60A2P1 ENSG00000267778 NBPF3 RNA5SP267 NT5C3B ENSG00000267699 CCSAP AKNA G2E3 AL359382.1 HMGCLL1 ENSG00000259164 LOC100129276 SMAD7 ZNF75D NCOA7 CDIPTOSP TSPAN31 ENSG00000271698 LINC02550 ZMYND10 GLUL NADK POLR3K TRIM46
NDUFS1 RPL12P12 KRTAP1-3 ENSG00000185168 ART4 ENSG00000259788 GAB3 SH2B3 NCAN CETN2 ZFP41 ENSG00000225905 MIR3689F AC090229.1 SOX8 VRK2 SLC5A4 CD248 ENSG00000174912 ENSG00000243014 PPA1 ZNFX1 REPS1 LARP1B RCC2-AS1
HSD17B8 CCDC88A ZFP57 SIGLEC17P TMEM141 ZNF525 ANKRD30BL SNORD115-37 MAPK10 CALHM5 CUEDC2 DNAL4 IL27RA MYORG OAS2 PDCL3 S1PR4 C1orf21 AC006946.2 ENSG00000236333 ENSG00000278144 TLL2 RRP1 LARGE2 KCNE3
ENSG00000280254 GSTCD SLC67A1-AS ATP5PFP4 SAFB2 LINC01483 ENSG00000224565 AC105105.4 LINC02303 VLDLR DAPL1 AL691459.1 LIX1L AGPAT4 TRGV10 PRR12 PRDM16 GADD45G MREG MAFF ITGB5 TSPAN5 AC087627.1 NBR1 CENPCP1
AC092120.1 MIR6796 ZNF622 ZNF326 RBM4 ENSG00000227790 GLO1 F3 GRK1 IK ZCCHC8 TBC1D9B ZDHHC1P1 AC025183.3 ZNF649-AS1 ENSG00000239985 ENSG00000180105 LTB4R2 KAZALD1 OSBPL10-AS1 DDX43 RAET1L ENSG00000248521 AC068675.1 PAX3
C11orf91 PARAIL SLC7A9 ZNF559-ZNF177 ANKRD20A5P AC007292.3 FGF13-AS1 AC005884.2 MIR3611 HID1 ENSG00000279121 ENSG00000281071 DNPH1 AC092159.3 TNNI3 GC ENSG00000240755 PRPF40B ENSG00000272282 STAU2-AS1 ENSG00000231744 SESN1 DAGLB AP001610.3 ENSG00000267594
F8 KCTD10 ENSG00000231655 ENSG00000257405 COL5A2 IGHVII-44-2 TRIM71 LINC01252 USP32P1 ENSG00000279845 MSANTD1 RASAL3 RNU6-593P ENSG00000213003 C9 ECHDC2 NID1 WIPF2 RINL QSER1 AC015853.2 ARHGAP29 CYP51A1-AS1 ENSG00000283467 LOC101927413
ENSG00000277311 USP40 ZSCAN31 AP000317.1 TDP1 FMNL1 GPER1 CDK2 SNORA48 H4C13 LINC01353 ENSG00000258184 ZNF821 ENSG00000105889 ENSG00000253563 ENSG00000267582 ITPKA AC025031.4 LDHBP1 ETV5 OR5F1 ENSG00000276805 RNA5S13 NIBAN1 DUX4L16
C6orf118 AC007795.1 MIR34AHG RNU6-504P AL080276.2 URI1 RPS23P3 TDH-AS1 B3GALT6 WDR97 CPED1 RNU6-1096P ENSG00000253552 CTDSPL2 RNU6-993P TAF13 RN7SKP9 CES4A AL358972.1 ENSG00000279803 ENSG00000204529 RNA5SP339 AC105275.1 PIK3CD-AS1 CPTP
ENSG00000234043 UBIAD1 PARM1 MIR1538 RPL7A RPS11P5 ZDHHC22 ENSG00000278334 RNU7-56P EXOSC4 ENSG00000264296 YIPF4 FBLN2 LARGE1-AS1 NIFK AC005379.1 LCE1E PIGV LRRC58 LRRN3 ENSG00000237653 EYA2 MT-ND5 SELENOS PPP2R5CP
LOC400622 CEBPD AL049541.2 ENSG00000239293 ENSG00000272081 NT5DC1P2 BPIFB5P SPPL2A ENSG00000233639 RFWD3 ENSG00000232624 ENSG00000204872 EOLA1 ENSG00000253348 MORN3 IL32 ENSG00000255443 CDKN2AIP LINC02941 COMT CD63 TOR4A CACYBP H4C5 ENSG00000213569
PLIN2 FAM78B PLB1 ZBED8L PNPO LOC101929698 TNNT3 AC004160.1 GRIA2 OAF MAB21L3 WDR45B FAM181A-AS1 VGLL2 MAGEB1 DISC1 AP005131.6 LRIG3 MIR191 HSPE1 AC073288.2 RAB5B RPL10P8 ENSG00000258658 SRD5A2
ENSG00000159712 TOX2 MIR1915HG SLC35F3 ENSG00000226314 CDR2L ENSG00000258230 GRHL2-DT ENSG00000253181 SLC2A9 NPHP4 SNX17 ENSG00000273812 ABHD18 MEFV STC1 SORCS1 PSME2 LOC105371062 RFX5 FHL1 ARID3B LNCOC1 AC002384.1 ARPC4-TTLL3
NOL4L-AS1 UBN1 EDEM2 RPL7AP83 MTM1 ENSG00000226211 UQCC2 TYSND1 TPI1 SNORD95 LOC100533736 ENSG00000213453 ENSG00000223866 NUDC C4orf36 SOD2 PPATP1 ZG16B TMPPE PCSK5 ORMDL1 ENSG00000258074 NIN ENSG00000241721 ENSG00000245750
LHFPL5 EIF3H POU4F3 SGTA NAPEPLD AOX2P HMCN1 LOC124900324 TIMM50 TAX1BP3 GLRB ENSG00000226745 SCUBE3 LINC01506 CSRNP1 MDM4 AC010333.3 SUGT1P4-STRA6LP ANKRD49 ENSG00000278388 CORIN RNU6-842P ENSG00000227706 MIR6825 C1orf232
PLEKHF1 H3C1 MIR3143 TGFBR3 RNU6-287P PVR MIR381 RALY TLCD2 LETM2 CSAD SUMO2 AC127029.2 LINC03033 ENSG00000266312 PEX11B B3GNT5 MIR3189 ITPRIPL1 LOC100419624 SGSH AL160411.1 KCTD8 ENSG00000261017 SPOCK3
ZBTB7A ATP1B2 RDXP1 TRAPPC2B RPL27P3 SLC22A15 ENSG00000259984 DAPK2 CHKB ENSG00000229840 GFY ISOC2 ENSG00000281760 NDUFS5 DENND4C AL359532.1 TIPE1 H4C7 AC010551.2 AC113398.2 CBLB APBA1 AC016027.3 ENSG00000279675 MIR3678
PRR5-ARHGAP8 MIR609 SLC39A9 LERFS INGX AC009902.3 NNT CARNS1 ENSG00000227491 ENSG00000226445 SNHG12 ENSG00000237923 EPHA8 TSLIG3C C3orf62 TSPYL2 VGLL4 CELA2B EXOC6B AC124067.1 MPV17L ESRRG LOC105372753 RIDA TRIM35
ENSG00000264057 ENSG00000231294 GRAMD4P8 ENSG00000245281 MBD4 ENSG00000154874 PTPRN AL022322.1 DPP3 UNC80 INTS14 LOC389199 ZNF674-AS1 CLIC1 PDCL TAF10 ODAD2 ENSG00000229259 DLG5 RALGAPB LINC01625 ENSG00000234660 SYMPK RHBDD1 AC091729.2
MED16 CMTM5 AXDND1 ENSG00000260213 AL450468.2 GASK1B ENSG00000270024 AC008443.4 RNU6-174P EEF1A1P24 VAMP2 DOCK11P1 ZNF615 FAM149A ENSG00000263606 CD81 C1orf116 ENSG00000225511 ENSG00000259372 ZNF646 FAM171B AL121890.5 ROR2 AUH AP003419.2
CST8 TMEM154 AC007663.4 MALRD1-AS1 PLSCR4 PKD1L2 GAP43 SMPD3 SNORD59A ATG5 BBOF1 SPACA6 ENSG00000236408 ENSG00000249237 NEK2 ENSG00000253912 ENSG00000283201 AC005344.1 TBPL2 RN7SL466P AC034206.1 RN7SL3 CXCR4 MIR4729 TYW2
ENSG00000237021 LBX1-AS1 ENSG00000268510 FGF14-AS2 ENSG00000274760 HBQ1 SERPINB2 FAM114A1 DKKL1 AC093702.1 CDK16 NTM FGF7 LINC01609 RPS14P10 RAB1A ENSG00000226028 MIR2113HG SEC14L3 DGAT2L6 PKNOX2 BARX1-DT SURF2 CFAP298-TCP10L TNFRSF9
ENSG00000239941 ENSG00000237193 SRSF1 RCN2 AVEN ZMAT1 ENSG00000240708 RNY1P1 EN2-DT AC080075.1 ENSG00000280299 MIR4449 ZNF300P1 MIR4739 RN7SL334P ZMIZ2 AC010737.1 ENSG00000241690 ENSG00000259843 OMP ENSG00000273084 IFT27 MAP3K5 RNA5SP212 RN7SL73P
AADACL2 SLC16A12-AS1 CHI3L1 MED15 AL354977.2 ABALON PCDHA8 CCR7 NUDT21 CEP15 ENSG00000276205 PIM1 LINC01204 RNF43 AC244517.11 Z97198.1 CFI CD59 CYP27B1 ENSG00000279453 TBC1D31 DMBT1L1 ENSG00000248101 ENSG00000228986 ENSG00000279491
